Organism: Mus musculus
Source: Gene Ontology annotations
Aspect: cellular component
Evidence codes: IBA biological aspect of ancestor; IDA direct assay; IEA electronic annotation; IMP mutant phenotype; ISO sequence orthology; ISS sequence or structural similarity

Genes annotated directly (33):
- Tmem231 (transmembrane protein 231): is active in, IBA | located in, IDA PMID:22179047
- Arl3 (ADP-ribosylation factor-like 3): located in, IDA PMID:26455799; ISO
- Tmem237 (transmembrane protein 237): is active in, IBA | located in, IDA PMID:22152675; ISO
- Ccsap (centriole, cilia and spindle associated protein): is active in, IBA | located in, ISS; IEA; ISO
- Cfap53 (cilia and flagella associated protein 53): located in, ISS; ISO
- Tmem17 (transmembrane protein 17): is active in, IBA | located in, IDA PMID:22179047
- Tmem80 (transmembrane protein 80): is active in, IBA | located in, IDA PMID:26982032
- Rpgrip1l (Rpgrip1-like): located in, IDA (part of cochlea) PMID:22927466; IDA PMID:29487109; ISO; IEA
- Cetn3 (centrin 3): located in, IDA (part of olfactory epithelial cell) PMID:22031837
- Cibar1 (CBY1 interacting BAR domain containing 1): is active in, IBA | located in, IDA PMID:29459677
- B9d1 (B9 protein domain 1): located in, IDA PMID:22179047
- Kifap3 (kinesin-associated protein 3): is active in, IBA
- Ttbk2 (tau tubulin kinase 2): is active in, IBA | located in, IDA PMID:23141541; IDA (part of fibroblast) PMID:23141541; IDA (part of ciliated cell) PMID:23141541; IDA PMID:29038301; 2 more
- Mks1: located in, IMP PMID:21725307; IDA PMID:24302887
- Intu (inturned planar cell polarity protein): located in, IDA PMID:29038301
- Tmem107 (transmembrane protein 107): located in, IDA PMID:26518474; IEA; ISO
- Pcm1 (pericentriolar material 1): located in, IEA
- Cep131 (centrosomal protein 131): located in, IDA (part of fibroblast) PMID:24415959
- Cc2d2a (coiled-coil and C2 domain containing 2A): is active in, IBA | located in, IDA PMID:22179047; IDA (part of kidney collecting duct cell) PMID:24947469
- Tmem216 (transmembrane protein 216): is active in, IBA | located in, IMP PMID:21725307
- Nphp1 (nephronophthisis 1 (juvenile) homolog (human)): is active in, IBA | located in, IDA (part of kidney epithelial cell) PMID:20169535; IDA PMID:24302887 | part of, IDA PMID:21565611
- Cplane2 (ciliogenesis and planar polarity effector 2): is active in, IBA | located in, IDA PMID:29038301; IEA; ISO
- Tctn2 (tectonic family member 2): located in, IDA PMID:29487109
- Cibar2 (CBY1 interacting BAR domain containing 2): is active in, IBA
- Tctn1 (tectonic family member 1): located in, IMP PMID:21725307
- Nphp4 (nephronophthisis 4 (juvenile) homolog (human)): is active in, IBA | located in, IDA (part of kidney epithelial cell) PMID:20169535
- Tmem67 (transmembrane protein 67): is active in, IBA | located in, ISO
- Cc2d2b (coiled-coil and C2 domain containing 2B): is active in, IBA
- Bbs4 (Bardet-Biedl syndrome 4): located in, IEA
- Cplane1 (ciliogenesis and planar polarity effector 1): is active in, IBA | located in, IDA (part of kidney collecting duct cell) PMID:25877302
- Septin2 (septin 2): located in, IDA PMID:24302887
- Cep290 (centrosomal protein 290): is active in, IBA | located in, IDA (part of cochlear inner hair cell; part of cochlea) PMID:22446187; IDA (part of camera-type eye photoreceptor cell; part of retina) PMID:22446187; ISO
- Cdkl1 (cyclin dependent kinase like 1): located in, ISS

Genes annotated directly: located in, ISO (37):
- Adh1 (alcohol dehydrogenase 1 (class I))
- Hsd3b5 (hydroxy-delta-5-steroid dehydrogenase, 3 beta- and steroid delta-isomerase 5)
- Fbf1 (Fas binding factor 1)
- Chrna3 (cholinergic receptor, nicotinic, alpha polypeptide 3)
- Mrgprf (MAS-related GPR, member F)
- Hsd3b3 (hydroxy-delta-5-steroid dehydrogenase, 3 beta- and steroid delta-isomerase 3)
- Scnn1g (sodium channel, nonvoltage-gated 1 gamma)
- Sh3pxd2a (SH3 and PX domains 2A)
- Hsd3b1 (hydroxy-delta-5-steroid dehydrogenase, 3 beta- and steroid delta-isomerase 1)
- Tsc1 (TSC complex subunit 1)
- Tubgcp5 (tubulin, gamma complex component 5)
- Sphk1 (sphingosine kinase 1)
- Rpgrip1 (retinitis pigmentosa GTPase regulator interacting protein 1)
- Smad2 (SMAD family member 2)
- Abraxas2 (BRISC complex subunit)
- Sema4d (sema domain, immunoglobulin domain (Ig), transmembrane domain (TM) and short cytoplasmic domain, (semaphorin) 4D)
- Cyld (CYLD lysine 63 deubiquitinase)
- Nek4 (NIMA (never in mitosis gene a)-related expressed kinase 4)
- Znrf1 (zinc and ring finger 1)
- Crocc (ciliary rootlet coiled-coil, rootletin)
- Tzmp1
- Cep164 (centrosomal protein 164)
- Gprc5c (G protein-coupled receptor, family C, group 5, member C)
- Cfap410 (cilia and flagella associated protein 410)
- Hsd3b2 (hydroxy-delta-5-steroid dehydrogenase, 3 beta- and steroid delta-isomerase 2)
- Cdkn1b (cyclin dependent kinase inhibitor 1B)
- Evi2a (ecotropic viral integration site 2a)
- Grin2b (glutamate receptor, ionotropic, NMDA2B (epsilon 2))
- Sntb2 (syntrophin, basic 2)
- Cfap298 (cilia and flagella associate protien 298)
- Vcp (valosin containing protein)
- Acly (ATP citrate lyase)
- Smad3 (SMAD family member 3)
- Hsd3b4 (hydroxy-delta-5-steroid dehydrogenase, 3 beta- and steroid delta-isomerase 4)
- Hsd3b6 (hydroxy-delta-5-steroid dehydrogenase, 3 beta- and steroid delta-isomerase 6)
- Bmp2 (bone morphogenetic protein 2)
- Lztfl1 (leucine zipper transcription factor-like 1)

Genes annotated directly: located in, ISS; IEA; ISO (4):
Macir Ift54 Unc119b Dync2li1

Genes annotated directly: located in, IEA; ISO (10):
- Arl13b (ADP-ribosylation factor-like 13B)
- Bbs2 (Bardet-Biedl syndrome 2)
- Bbs9 (Bardet-Biedl syndrome 9)
- Cfap36 (cilia and flagella associated protein 36)
- Ehd1 (EH-domain containing 1)
- Ehd3 (EH-domain containing 3)
- Ift122 (intraflagellar transport 122)
- Ropn1l (ropporin 1-like)
- Spata7 (spermatogenesis associated 7)
- Tulp3 (TUB like protein 3)

Further genes annotated to more specific terms (38):
- Adcy3 (adenylate cyclase 3)
- Adgrv1 (adhesion G protein-coupled receptor V1)
- Ahi1 (Abelson helper integration site 1)
- Alpk1 (alpha-kinase 1)
- B9d2 (B9 protein domain 2)
- Cetn1 (centrin 1)
- Cetn2 (centrin 2)
- D630045J12Rik (RIKEN cDNA D630045J12 gene)
- Fam161a (family with sequence similarity 161, member A)
- Gnal (guanine nucleotide binding protein, alpha stimulating, olfactory type)
- Gnat1 (G protein subunit alpha transducin 1)
- Ift140 (intraflagellar transport 140)
- Ift20 (intraflagellar transport 20)
- Ift52 (intraflagellar transport 52)
- Ift57 (intraflagellar transport 57)
- Ift88 (intraflagellar transport 88)
- Iqcb1 (IQ calmodulin-binding motif containing 1)
- Kctd10 (potassium channel tetramerisation domain containing 10)
- Kif17 (kinesin family member 17)
- Kif3a (kinesin family member 3A)
- Lca5 (Leber congenital amaurosis 5 (human))
- Mak (male germ cell-associated kinase)
- Myo7a (myosin VIIA)
- Pcdhb16 (protocadherin beta 16)
- Pcdhb22 (protocadherin beta 22)
- Rab37 (RAB37, member RAS oncogene family)
- Rp1 (retinitis pigmentosa 1 (human))
- Rp1l1 (retinitis pigmentosa 1 homolog like 1)
- Rpgr (retinitis pigmentosa GTPase regulator)
- Sptbn5 (spectrin beta, non-erythrocytic 5)
- Tbcc (tubulin-specific chaperone C)
- Topors (topoisomerase I binding, arginine/serine-rich)
- Tsga10ip (testis specific 10 interacting protein)
- Ttc8 (tetratricopeptide repeat domain 8)
- Ush1g (USH1 protein network component sans)
- Ush2a (usherin)
- Wdr19 (WD repeat domain 19)
- Whrn (whirlin)

GO term: ciliary transition zone
A region of the cilium between the basal body and proximal segment that is characterized by Y-shaped assemblages that connect axonemal microtubules to the ciliary membrane. The ciliary transition zone appears to function as a gate that controls ciliary membrane composition and separates the cytosol from the ciliary plasm.
Identifier: GO:0035869
Synonyms: cilial transition zone; cilium transition zone
Parent terms: is a cellular anatomical structure; part of cilium
Child terms with annotated genes: photoreceptor connecting cilium (48); MKS complex (14); ciliary necklace (2)
